Compounds and their targets, Probes & Drugs
Organism: Homo sapiens

OSM-S-70: MKNK2 (cellular pActivity 5.28); MKNK1 (cellular pActivity 4.12)
Tinodasertib: MKNK2 (inhibitor; biochemical pActivity 7.07; cellular pActivity 7.55); MKNK1 (inhibitor; biochemical pActivity 7.19; cellular pActivity 7.58); EIF4E (cellular pActivity 6.34)
compound 2j [PMID: 41873579]: MKNK2 (inhibitor; biochemical pActivity 8.52); PIM1 (inhibitor; biochemical pActivity 7.43); MKNK1 (inhibitor; biochemical pActivity 7.49)
compound 20j [PMID: 38564512]: MKNK2 (inhibitor; biochemical pActivity 9.4); MKNK1 (inhibitor; biochemical pActivity 8.36); EIF4E (cellular pActivity 7.04)
compound 56 [PMID: 36136378]: MLKL (inhibitor; biochemical pActivity 7.09)
BI-8925: MLKL (inhibitor; covalent; biochemical pActivity 4.14)
PD145373: MLLT1 (biochemical pActivity 5.46)
PD145375: MLLT1 (biochemical pActivity 5.92)
PD145376: MLLT1 (biochemical pActivity 5.96)
PD173464: MLLT1 (cellular pActivity 6.68)
PD173460: MLLT1 (cellular pActivity 7.1)
PD173462: MLLT1 (cellular pActivity 7.15)
PFI-6: MLLT1 (inhibitor; biochemical pActivity 6.96); MLLT3 (inhibitor; biochemical pActivity 6.96; cellular pActivity 6.12)
SGC-iMLLT: MLLT1 (inhibitor; biochemical pActivity 6.9; cellular pActivity 7.61); MLLT3 (inhibitor; cellular pActivity 6.22)
TDI-11055: MLLT1 (inhibitor; biochemical pActivity 7.11; cellular pActivity 7.0)
SR-0813: MLLT1 (inhibitor; biochemical pActivity 7.52; cellular pActivity 7.52); MLLT3 (inhibitor; cellular pActivity 7.12)
ERYTHROMYCIN: MLN (biochemical pActivity 5.89); KCNH2 (biochemical pActivity 4.14); SELENOH (biochemical pActivity 4.98)
BERYTHROMYCIN: MLN (biochemical pActivity 6.84)
GM-611: MLN (biochemical pActivity 7.5)
EM-523: MLN (biochemical pActivity 8.22)
KOS-2187: MLNR (agonist)
ME36: MLNR (agonist; biochemical pActivity 4.7); MLN (biochemical pActivity 6.62)
ROXITHROMYCIN: MLNR (agonist; biochemical pActivity 6.2); ADRA1B (biochemical pActivity 6.13)
Erythromycin A enol ether: MLNR (agonist; biochemical pActivity 6.3)
ME67: MLNR (agonist; biochemical pActivity 6.5)
EM-523: MLNR (agonist; biochemical pActivity 6.6)
motilin-(1-11) (human): MLNR (agonist; biochemical pActivity 6.8)
ALEMCINAL: MLNR (agonist; biochemical pActivity 7.2)
KOS1326: MLNR (agonist; biochemical pActivity 7.2)
motilin-(2-22) (human): MLNR (agonist; biochemical pActivity 7.5)
DS-3801b: MLNR (agonist; biochemical pActivity 8.28; cellular pActivity 8.28)
motilin: MLNR (agonist; biochemical pActivity 8.7; cellular pActivity 9.7)
[Leu13]-Motilin: MLNR (agonist; biochemical pActivity 9.0)
motilin-(1-12) (human): MLNR (agonist; biochemical pActivity 9.0)
motilin: MLNR (agonist; biochemical pActivity 9.3)
motilin-(1-19) (human): MLNR (agonist; biochemical pActivity 9.5)
motilin-(1-13) (human): MLNR (agonist; biochemical pActivity 9.5)
motilin: MLNR (agonist; biochemical pActivity 9.7)
mitemcinal: MLNR (agonist; drug target)
ATILMOTIN: MLNR (agonist; drug target)
